Organism: Homo sapiens
Source: Harmonizome dataset GAD Gene-Disease Associations
Set type: disease
Association: gene-disease associations curated from genetic association studies
Measurement: genetic association by data aggregation from genome-wide association and other genetic association studies

Genes (9):
- CXCL8 (C-X-C motif chemokine ligand 8)
- GSTM1 (glutathione S-transferase mu 1)
- IL10 (interleukin 10)
- IL18 (interleukin 18)
- IL1B (interleukin 1 beta)
- IL6 (interleukin 6)
- LEPR (leptin receptor)
- NFKB1 (nuclear factor kappa B subunit 1)
- TNF (tumor necrosis factor)

Gene set: adenocarcinoma
A type of carcinoma derived from glandular tissue or in which tumor cells form recognizable glandular structures.. A malignant epithelial tumor with a glandular organization. (Experimental Factor Ontology, EFO_0000228)
